Organism: Homo sapiens
Source: Enrichr library Azimuth 2023
Set type: marker genes of a cell type
Resource: https://azimuth.hubmapconsortium.org/

Genes (9):
ASPM, CCNB1, CDC20, CENPE, CENPF, HMGB2, HMGN2, NUF2, PTTG1

Set: Tonsil-L2-DZ-cell Cycle Exit
